Organism: Homo sapiens
Source: Harmonizome dataset GO Biological Process Annotations 2025
Set type: biological process
Association: gene-biological process associations from curated gene annotations
Measurement: association by literature curation

Genes (9):
- CTCFL (CCCTC-binding factor like)
- H1-5 (H1.5 linker histone, cluster member)
- LRWD1 (leucine rich repeats and WD repeat domain containing 1)
- MACROH2A1 (macroH2A.1 histone)
- MACROH2A2 (macroH2A.2 histone)
- NIPBL (NIPBL cohesin loading factor)
- RUVBL2 (RuvB like AAA ATPase 2)
- SGF29 (SAGA complex associated factor 29)
- WBP2 (WW domain binding protein 2)

Gene set: establishment of protein localization to chromatin
The directed movement of a protein to a part of a chromosome that is organized into chromatin. (Gene Ontology, GO_0071169)
Link: http://amigo.geneontology.org/amigo/term/GO:0071169
